# endoplasmic reticulum tubular network membrane

Organism: Mus musculus
Source: Gene Ontology annotations
Aspect: cellular component
Evidence codes: IEA electronic annotation; ISO sequence orthology; ISS sequence or structural similarity

The membrane of the endoplasmic reticulum tubular network.

Genes annotated directly (5):
- Atl1 (atlastin GTPase 1): is active in, ISS; IEA; ISO
- Atl2 (atlastin GTPase 2): is active in, ISS; IEA; ISO
- Atl3 (atlastin GTPase 3): is active in, ISS; ISO | located in, IEA; ISO
- Lnpk (lunapark, ER junction formation factor): located in, ISS; IEA; ISO
- Rtn4 (reticulon 4): located in, ISS; IEA; ISO

Identifier: GO:0098826
Parent terms: is a endoplasmic reticulum membrane; part of endoplasmic reticulum tubular network
